MP_ABNORMAL_COCHLEAR_OUTER_HAIR_CELL_PHYSIOLOGY
Mus musculus, MSigDB 2026.2.Mm, Mammalian Phenotype Ontology

any functional anomaly in processes pertinent to the function of cochlear OHCs which are known to enhance the performance of the cochlea, both qualitatively (increased selectivity) and quantitatively (increased sensitivity); in addition to the mechanoelectric transduction required for auditory sensation, OHCs also perform electromechanical transduction, whereby transmembrane voltage drives rapid changes in the length and stiffness of OHCs at audio frequencies in vitro (electromotility)

Exact source: MP:0004434

Members (27):
Adgrv1, Alg10, Atp2b2, Cacna1d, Cdh23, Chd7, Chrna10, Chrna9, Cib2, Clrn1, Espn, Fscn2, Hpn, Kcnq4, Myo7a, Otos, Pdzd7, Pjvk, Pou1f1, Psap, Slc26a5, Strc, Tecta, Thrb, Tmem63b,
Ush1g, Whrn
